WP1526 Cardiac Hypertrophy miR 208
Mus musculus, miEAA, miRWalk Pathways mature

microRNAs (4):
mmu-miR-208a-3p, mmu-miR-1a-3p, mmu-miR-27a-3p, mmu-miR-340-5p
